GO term: L-lysine catabolic process
Species: Caenorhabditis elegans
Database: Gene Ontology annotations
Description: The chemical reactions and pathways resulting in the breakdown of L-lysine.
Identifier: GO:0019477
Synonyms: L-lysine breakdown; L-lysine catabolism; L-lysine degradation
Parent terms: is a amino acid catabolic process; is a proteinogenic amino acid catabolic process
Aspect: biological process
Evidence codes: IBA biological aspect of ancestor; IEA electronic annotation; ISS sequence or structural similarity

Genes annotated directly (4):
- aass-1 (Saccharopine dehydrogenase): involved in, IBA
- C15B12.1 (Putative sarcosine oxidase): involved in, IBA; ISS PMID:10642506
- C15B12.8 (sarcosine oxidasee (formaldehyde-forming)): involved in, IBA
- F54D5.7 (putative glutaryl-CoA dehydrogenase, mitochondrial): involved in, IEA
